# Fibronectin, type II, collagen-binding

Organism: Homo sapiens
Source: Harmonizome dataset InterPro Predicted Protein Domain Annotations
Set type: protein domain
Association: protein-protein domain associations by sequence similarity to domain signatures
Measurement: association by computational motif search

Genes (13):
- IGF2R (insulin like growth factor 2 receptor)
- SEL1L (SEL1L adaptor subunit of SYVN1 ubiquitin ligase)
- ELSPBP1 (epididymal sperm binding protein 1)
- MMP2 (matrix metallopeptidase 2)
- FN1 (fibronectin 1)
- PLA2R1 (phospholipase A2 receptor 1)
- MMP9 (matrix metallopeptidase 9)
- F12 (coagulation factor XII)
- BSPH1 (binder of sperm protein homolog 1)
- HGFAC (HGF activator)
- MRC2 (mannose receptor C-type 2)
- MRC1 (mannose receptor C-type 1)
- LY75-CD302 (LY75-CD302 readthrough)

Link: https://www.ebi.ac.uk/interpro/entry/IPR000562
